Set: ciii
Species: Homo sapiens
Database: Harmonizome dataset GeneRIF Biological Term Annotations
Set type: biological term
Association: gene-biological term associations from literature-supported statements describing functions of genes
Measurement: association by literature curation

Genes (14):
- ABCA1 (ATP binding cassette subfamily A member 1)
- APOC1 (apolipoprotein C1)
- APOC2 (apolipoprotein C2)
- APOC3 (apolipoprotein C3)
- APOE (apolipoprotein E)
- F2 (coagulation factor II, thrombin)
- HP (haptoglobin)
- LIPC (lipase C, hepatic type)
- LPL (lipoprotein lipase)
- NR1H4 (nuclear receptor subfamily 1 group H member 4)
- PPARA (peroxisome proliferator activated receptor alpha)
- PPARG (peroxisome proliferator activated receptor gamma)
- TTC19 (tetratricopeptide repeat domain 19)
- UQCRC2 (ubiquinol-cytochrome c reductase core protein 2)
